# mitotic DNA integrity checkpoint signaling

Organism: Rattus norvegicus
Source: Gene Ontology annotations
Aspect: biological process
Evidence codes: ISO sequence orthology

A signaling process that controls cell cycle progression in response to changes in DNA structure by monitoring the integrity of the DNA during mitosis. The DNA integrity checkpoint begins with detection of DNA damage, defects in DNA structure or DNA replication, and ends with signal transduction.

Genes annotated directly (1):
- Setmar (SET and mariner transposase domain methyltransferase): involved in, ISO

Further genes annotated to more specific terms (73):
Mre11, Brca1, Timeless, Fancd2, Eme2, Mbtps2, Rad9a, Mrnip, Creb3l1, Taok1, Zfp830, Plk1, Fbxo31, Gigyf2, Foxo4, Brcc3dc, Rad9b, Rpa2, Nek11, Taok2, Chek2, Clspn, Syf2, Tp53, Rad17,
Ccnd1, Uimc1, Brcc3, Brsk1, Trim39, Babam1, Prkdc, Blm, Mus81, Nae1, Nop53, Cdkn1a, Mbtps1, Rps27l, Wac, Nbn, Muc1, Brsk2, Fzr1, Rint1, Hus1, Abraxas1, Rfwd3, Babam2, Msh2,
Ticrr, Dtl, Donson, Tipin, Ccng1, Taok3, C1h10orf90, Ier3, Cdk1, Atf2, Trex1, Cdc14b, Triap1, Mbd4, Xpc, Chek1, Atm, Eme1, Tsnax, Foxn3, Dgkz, Sde2, Cdk5rap3

Identifier: GO:0044774
Synonyms: intracellular signal transduction involved in mitotic cell cycle G2/M transition decatenation checkpoint; intracellular signal transduction involved in topo II checkpoint; intracellular signal transduction pathway involved in mitotic DNA integrity checkpoint; intracellular signaling cascade involved in mitotic cell cycle G2/M transition decatenation checkpoint; intracellular signaling cascade involved in mitotic DNA integrity checkpoint; intracellular signaling cascade involved in topo II checkpoint
Parent terms: is a mitotic cell cycle checkpoint signaling; is a DNA integrity checkpoint signaling
Child terms with annotated genes: mitotic DNA replication checkpoint signaling (7); mitotic DNA damage checkpoint signaling (71)
